# GOBP_REGULATION_OF_RETINOIC_ACID_BIOSYNTHETIC_PROCESS

Organism: Mus musculus
Source: MSigDB 2026.2.Mm, GO biological process

regulation of retinoic acid biosynthetic process

Members (7):
Prmt3, Rdh16, Rdh10, Rdh9, Rdh16f2, Rdh19, Rdh1

Exact source: GO:1900052
